microRNA set: NONMMUG015346
Species: Mus musculus
Database: miEAA, NPInter mature

microRNAs (6):
mmu-miR-1251-5p mmu-miR-1298-5p mmu-miR-151-3p mmu-miR-191-5p mmu-miR-543-3p mmu-miR-6921-5p
